Organism: Homo sapiens
Source: miEAA, miRTarBase mature

microRNAs (31):
- hsa-miR-1-5p
- hsa-miR-124-3p
- hsa-miR-1250-3p
- hsa-miR-153-5p
- hsa-miR-196a-3p
- hsa-miR-202-5p
- hsa-miR-218-5p
- hsa-miR-219b-5p
- hsa-miR-323a-3p
- hsa-miR-337-3p
- hsa-miR-34a-5p
- hsa-miR-3685
- hsa-miR-384
- hsa-miR-4436b-5p
- hsa-miR-548aa
- hsa-miR-548ap-3p
- hsa-miR-548as-3p
- hsa-miR-548at-3p
- hsa-miR-548ay-3p
- hsa-miR-548c-3p
- hsa-miR-548t-3p
- hsa-miR-552-5p
- hsa-miR-5696
- hsa-miR-570-3p
- hsa-miR-5707
- hsa-miR-579-3p
- hsa-miR-636
- hsa-miR-6509-3p
- hsa-miR-652-3p
- hsa-miR-664b-3p
- hsa-miR-6731-3p

microRNA set: CDKN2AIP
